H3K36me3 Brain Inferior Temporal Lobe
Homo sapiens, Enrichr library Epigenomics Roadmap HM ChIP-seq

Set type: genes marked by a histone modification in a cell type, from ChIP-seq
Resource: http://www.roadmapepigenomics.org/

Genes (177):
LAT, ABHD16B, PIK3C2B, STOML2, NRON, SNORD32A, GPX2, HDHD2, SNORD34, ZNF446, GANAB, PCDHGA1, CDR1, MIR135A1, POMGNT1, MIR153-2, MIR138-1, MIR106B, MIR29B2, NDST1, GMPPB, B3GALT5, FLRT1, GAL3ST1, SNORA62,
LDHAL6A, KDM6B, LRRC37A2, DLGAP3, MIR124-2, PHLPP2, PCDHB12, UTP14A, IMPDH2, MIR381, USF1, RNF40, MIR302C, ZMAT2, MIR29B1, MIR103A1, RNF181, USP21, MIR711, CMTM1, MIR432, MIR26B, MIR9-2, TSPYL1, PPP4C,
LRRC37A, PSMC3IP, COQ4, PTPRA, TIMM8B, TSPYL6, LXN, LRRC37B, MIR331, OR10AD1, MIR7-2, MIR877, MIR136, HIGD1C, MIR23B, DPH2, MIR186, SLC24A2, MIR302A, MIR127, PCDHGB6, SLFNL1, APBA2, MIR144, POLR2I,
ARPC4, MIR29C, TRUB2, MIR758, LRRC40, RIC8A, TADA3, ZNF431, SNHG9, PSENEN, SIPA1L2, CYP3A5, UBL4A, HTRA4, DDAH2, EIF4EBP3, LRRC37A3, TDRD6, USP9Y, PCDHB11, RTL1, SNORA64, PCDHGB8P, MIR1197, MIR374C,
MIR195, SNX17, LRWD1, CLEC4A, YY2, HP, PPP1R16A, MIR302B, CBY3, MIR451B, GNB3, GJC2, CHST6, PCDHGC5, FBXL6, MIR124-1, ISG20L2, CD27, PLAC8L1, KBTBD4, CHST5, SRSF11, CNOT2, TBCB, ALKBH4,
EIF2S1, MTA2, HPR, MIR22, ACY1, KLHDC3, MIR744, SLC22A14, IFRD2, MIR323A, IGFLR1, MIRLET7D, SF3B4, ZNF609, CHMP5, NCOA1, MIR671, DQX1, MIR3064, MIR30D, LDHAL6B, MIR380, MIR7-1, AIFM2, MIR451A,
ITGA10, DNAJB9, MIR141, MIR27B, SNORD33, ARL6IP4, TMEM147, SLC25A41, MVP, UTP14C, SDHD, BAG1, CCDC30, CEND1, ZNF8, TAF10, APOBEC2, PCDHGA11, AGER, MIR761, MIR374B, MIR421, P2RY12, NDUFS3, FITM1,
AGRP, EIF2B4
